Organism: Homo sapiens
Source: Harmonizome dataset COSMIC Cell Line Gene CNV Profiles
Set type: cell line
Association: gene-cell line associations by copy number variation of gene across cell lines
Measurement: copy number variation by microarray

High copy number (90):
BEND3 ATG5 PDSS2 SOBP PRDM1 QRSL1 LOC100422737 CRYBG1 RTN4IP1 MTRES1 SLC6A18 TERT PREP CLDN25 USP28 ZW10 TMPRSS5 NCAM1 CASP4 TEX12 AASDHPPT ANKK1 IL18 KBTBD3 DRD2
BCO2 MIR4301 TTC12 PTS LOC643733 CASP5 FDXACB1 SDHD MSANTD4 FDX1 ARHGAP20 TIMM8B CASP12 ACAT1 CUL5 POU2AF1 CARD17P CARD18 DIXDC1 GUCY1A2 CWF19L2 CARD16 CASP1 POU2AF2 NKAPD1
HOATZ DLAT CRYAB BTG4 MIR34C PIH1D2 LAYN SLN LOC100132078 GRIA4 HSPB2-C11orf52 ALKBH8 MIR34B PPP2R1B LOC643923 SLC35F2 HSPB2 ALG9 RAB39A ELMOD1 CFAP68 ZC3H12C ATM C11orf65 NPAT
C11orf87 POGLUT3 RDX SIK2 EXPH5 MIR4491 DDX10 MIR1206 DYNC2H1 MIR1207 MIR1205 MIR1208 LINC02912 MIR1204 PVT1

Low copy number (368):
ASB11, PIGA, PIR, VEGFD, PIR-FIGF, MTRNR2L10, PAGE5, MIR4536-1, PAGE3, USP51, MAGEH1, ALAS2, APEX2, TRO, PAGE2, VCF2, PAGE2B, PFKFB1, FOXR2, XG, GYG2, ARSD, ARSL, PPP1R2C, OR4N2,
OR4K1, OR4K5, OR4K2, OR4M1, OR4Q3, OR11H2, POTEM, IL3RA, P2RY8, LINC00102, CD99P1, CSF2RA, PLCXD1, CRLF2, ASMT, GTPBP6, AKAP17A, SHOX, ASMTL, MIR3690, DHRSX, SLC25A6, ZBED1, CD99, LINC00685,
ASMTL-AS1, EGFL6, PRPS2, GEMIN8, TCEANC, FRMPD4, RAB9A, TLR8, MSL3, TLR8-AS1, ATXN3L, TRAPPC2, TMSB4X, TLR7, PPP2R3B, SSX4B, SSX1, RBBP7, FTHL17, ASB9, FTSJ1, OFD1, FAM9C, ZRSR2, GRPR,
BMX, REPS2, MAGEB17, NR0B1, CA5BP1, MAP3K15, GPM6B, INE2, ACE2, CLTRN, SLC38A5, MAGEB4, SSX5, MAGEB1, MAGEB3, SSX3, PDHA1, SSX9P, CA5B, RAI2, MAGEB2, SCML1, ARAF, GLRA2, FANCB,
CBLL2, GK, HCCS, SNORA11C, BEND2, CTPS2, ELK1, ZNF157, GAGE12F, GAGE12D, GAGE12J, YY2, CFP, SMS, EBP, ADGRG2, NDUFB11, TIMP1, GAGE4, GAGE1, ZNF41, MOSPD2, FAM9B, FAM9A, PPP4R3C,
PRDX4, MAGED1, GAGE2D, GAGE2E, GAGE2C, CENPVL1, PTCHD1, TBC1D25, GAGE13, GAGE2B, S100G, ANOS1, GAGE2A, TXLNG, ZNF81, MIR4768, SYAP1, RGN, ACOT9, PORCN, NHS, AP1S2, SAT1, MBTPS2, GAGE8,
GSPT2, SYN1, MIR4769, RPL9, EIF1AX, GNL3L, RPS6KA3, MIR98, MAP7D2, HSD17B10, SMC1A, RIBC1, MIRLET7F2, SCARNA9L, TAB3, CXorf38, PRICKLE3, RBM10, RRAGB, MAGEB6, SLC35A2, ARHGAP6, PCSK1N, MAGEB5, PHKA2,
PIM2, CACNA1F, LOC100132831, PQBP1, GATA1, ERAS, MIR222, MED14, MAGIX, TIMM17B, DDX3X, ZNF182, IL1RAPL1, ATP6AP2, CXXC1P1, VCX3B, RBM3, USP27X, PLP2, MPC1L, EIF2S3, AMELX, LOC392452, PAGE1, PAGE4,
USP11, ZFX-AS1, APOO, SUPT20HL1, CCDC22, PRAF2, SUPT20HL2, CXorf58, UBA1, LOC729609, INE1, PPP1R3F, SYP, PHEX-AS1, SCML2, HDAC6, WDR45, NYX, PHKA2-AS1, TASL, GPKOW, CDK16, MIR221, USP27X-DT, KLHL15,
PHEX, FAM47B, MAGED2, UXT, WDR13, MIR23C, GAGE10, ITIH6, FOXP3, MAGED4B, DCAF8L2, DCAF8L1, PDK3, SNORA11, GPR173, TSPYL2, FGD1, XAGE1B, SSX7, FAM156B, SSX8P, XAGE2, TSR2, HUWE1, XAGE3,
CCDC120, CHST7, KRABD4, RS1, TSPAN7, CFAP47, ZNF674, DYNLT3, KCND1, MIR4770, GLOD5, MIR188, BCLAF3, LOC389906, USP9X, GRIPAP1, TFE3, SPANXN5, SRPX, NUDT11, SH3KBP1, DDX53, WAS, OTUD5, BMP15,
MIR532, ZFX, CCNB3, XAGE5, ZNF674-AS1, MIR502, NUDT10, RPGR, WWC3, MID1IP1, CLCN4, CLCN5, ARX, MIR362, SUV39H1, MIR660, LOC100288814, PPEF1, SMPX, DGKK, MIR501, MIR500B, MIR500A, LINC01545, AKAP4,
SYTL5, MAGEB18, SSX2, VENTXP1, MAGEB10, SSX2B, MAGEB16, FAM156A, KDM5C, PRRG1, IQSEC2, LANCL3, SHROOM4, GPR82, LINC01546, TMEM47, CDKL5, NLGN4X, NDP, GPR34, VCX3A, ARSF, MAGED4, CYBB, ARSH,
KLHL34, PCYT1B, SNORA11D, RP2, PRKX, OTC, SLC9A7, SCARNA23, MXRA5, XK, FAM47A, BCOR, SHROOM2, POLA1, FUNDC1, TBL1X, SSX6P, VCX2, GPR143, CNKSR2, ZNF630, SPACA5, EFHC2, MAOA, FTHL18P,
SNORD27, WNK3, FAM120C, PHF8, MIR651, MAOB, CASK, VCX, PNPLA4, DIPK2B, FAM47C, DUSP21, MID1, KDM6A, MIR4767, PUDP, DMD, STS

Set: COR-L311
disease: carcinoma, small cell (Cell Line Ontology, CLO_0002591)
